positive regulation of cellular respiration
Pseudomonas aeruginosa PAO1, Gene Ontology annotations

Any process that activates or increases the frequency, rate or extent of cellular respiration.

Identifier: GO:1901857
Synonyms: activation of oxidative metabolic process; activation of oxidative metabolism; positive regulation of oxidative metabolic process; positive regulation of oxidative metabolism; up regulation of cellular respiration; up regulation of oxidative metabolic process
Parent terms: is a positive regulation of metabolic process; is a regulation of cellular respiration
Regulates: positively regulates cellular respiration
Aspect: biological process
Evidence codes: IMP mutant phenotype

Genes annotated directly (1):
- dksA (suppressor protein DksA): involved in, IMP PMID:18203836
